Organism: Saccharomyces cerevisiae S288C
Source: Alliance of Genome Resources disease annotations
Evidence codes: IEA electronic annotation

Associated genes (2):
- CTA1 (catalase A): marker via orthology, IEA based on CAT (Hsa)
- CTT1 (catalase T): marker via orthology, IEA based on CAT (Hsa)

Disease: scabies
A mite infestation that is a contagious ectoparasite skin infection caused by human itch mite Sarcoptes scabiei type hominis, which burrows into the upper layer of the skin but never below the stratum corneum causing severe itching and a rash found on the hands, folds of the wrist, elbow or knee, penis, breast, and shoulder blades.
Identifier: DOID:8295
Synonyms: infestation by Sarcoptes scabiei; infestation by Sarcoptes scabiei var hominis; sarcoptic itch; Sarcoptic Mange
Parent terms: is a mite infestation; is a Parasitic Skin Diseases
